Organism: Caenorhabditis elegans
Source: Alliance of Genome Resources disease annotations
Evidence codes: IEA electronic annotation

Associated genes (1):
- prmn-1 (PRoMiNin (5-transmembrane domain glycoprotein) homolog): implicated via orthology, IEA based on PROM1 (Hsa)

Disease: retinal macular dystrophy 2
A retinal macular dystrophy characterized by slowly progressive ''bull's eye'' maculopathy, mild visual impairment, and central scotomata that has material basis in heterozygous mutation in the PROM1 gene on chromosome 4p15.32.
Identifier: DOID:0070517
Synonyms: MCDR2; retinal macular dystrophy type 2
Parent terms: is a retinal macular dystrophy
